Disease: Alveolar Bone Loss
Species: Homo sapiens
Database: DisGeNET, all sources
UMLS: C0002382
Class: Disease or Syndrome

Score 0.3 or more (2):
- TNFSF11 (TNF superfamily member 11)
- ALPL (alkaline phosphatase, biomineralization associated)

Score 0.1 to 0.3 (2):
TNF, IL10

Score below 0.1, mostly text-mined (97):
- IL6 (interleukin 6)
- IL17A (interleukin 17A)
- TLR2 (toll like receptor 2)
- IL1B (interleukin 1 beta)
- PTH (parathyroid hormone)
- TLR4 (toll like receptor 4)
- TLR9 (toll like receptor 9)
- GPT (glutamic--pyruvic transaminase)
- HGF (hepatocyte growth factor)
- IFNG (interferon gamma)
- MPO (myeloperoxidase)
- SOST (sclerostin)
- TRAP
- ACTB (actin beta)
- AGER (advanced glycosylation end-product specific receptor)
- AHR (aryl hydrocarbon receptor)
- ALOX5 (arachidonate 5-lipoxygenase)
- ALPP (alkaline phosphatase, placental)
- ANGPT1 (angiopoietin 1)
- BMP2 (bone morphogenetic protein 2)
- BTF3P11 (basic transcription factor 3 pseudogene 11)
- CALCA (calcitonin related polypeptide alpha)
- CD36 (CD36 molecule (CD36 blood group))
- CD40LG (CD40 ligand)
- CDK9 (cyclin dependent kinase 9)
- CRK (CRK proto-oncogene, adaptor protein)
- MAPK14 (mitogen-activated protein kinase 14)
- CYP27B1 (cytochrome P450 family 27 subfamily B member 1)
- DMD (dystrophin)
- DMP1 (dentin matrix acidic phosphoprotein 1)
- HBEGF (heparin binding EGF like growth factor)
- DUSP1 (dual specificity phosphatase 1)
- ESR1 (estrogen receptor 1)
- GNAS (GNAS complex locus)
- GSM1 (geniospasm 1)
- HIF1A (hypoxia inducible factor 1 subunit alpha)
- CXCR2 (C-X-C motif chemokine receptor 2)
- IL15 (interleukin 15)
- ITGAL (integrin subunit alpha L)
- ITGB2 (integrin subunit beta 2)
- MFGE8 (milk fat globule EGF and factor V/VIII domain containing)
- MMP8 (matrix metallopeptidase 8)
- MMP13 (matrix metallopeptidase 13)
- MT-CO2 (mitochondrially encoded cytochrome c oxidase II)
- MYD88 (MYD88 innate immune signal transduction adaptor)
- NTRK1 (neurotrophic receptor tyrosine kinase 1)
- TNFRSF11B (TNF receptor superfamily member 11b)
- SERPINE1 (serpin family E member 1)
- PLG (plasminogen)
- MAPK1 (mitogen-activated protein kinase 1)
- PROS1 (protein S)
- PTGS2 (prostaglandin-endoperoxide synthase 2)
- PTHLH (parathyroid hormone like hormone)
- REN (renin)
- RPS6KA3 (ribosomal protein S6 kinase A3)
- CCL2 (C-C motif chemokine ligand 2)
- SELP (selectin P)
- SH3BP2 (SH3 domain binding protein 2)
- SPARC (secreted protein acidic and cysteine rich)
- STAT6 (signal transducer and activator of transcription 6)
- SYK (spleen associated tyrosine kinase)
- TM7SF2 (transmembrane 7 superfamily member 2)
- TPM3 (tropomyosin 3)
- VDR (vitamin D receptor)
- VEGFC (vascular endothelial growth factor C)
- BEST1 (bestrophin 1)
- ZFP36 (ZFP36 zinc finger CCCH-type)
- AIMP2 (aminoacyl tRNA synthetase complex interacting multifunctional protein 2)
- ARHGEF5 (Rho guanine nucleotide exchange factor 5)
- FOSL1 (FOS like 1, AP-1 transcription factor subunit)
- TNFSF13 (TNF superfamily member 13)
- TNFSF10 (TNF superfamily member 10)
- TNFRSF11A (TNF receptor superfamily member 11a)
- TIMELESS (timeless circadian regulator)
- GRAP2 (GRB2 related adaptor protein 2)
- EDIL3 (EGF like and discoidin domains 3)
- AHSA1 (activator of HSP90 ATPase activity 1)
- TNFSF13B (TNF superfamily member 13b)
- DKK1 (dickkopf Wnt signaling pathway inhibitor 1)
- SIRT1 (sirtuin 1)
- RNF19A (ring finger protein 19A, RBR E3 ubiquitin protein ligase)
- POLDIP2 (DNA polymerase delta interacting protein 2)
- HAVCR1 (hepatitis A virus cellular receptor 1)
- IL22 (interleukin 22)
- FBLIM1 (filamin binding LIM protein 1)
- ASPN (asporin)
- DEFB103B (defensin beta 103B)
- GOPC (golgi associated PDZ and coiled-coil motif containing)
- IL21 (interleukin 21)
- ACE2 (angiotensin converting enzyme 2)
- DCSTAMP (dendrocyte expressed seven transmembrane protein)
- IL33 (interleukin 33)
- PCSK9 (proprotein convertase subtilisin/kexin type 9)
- PPP1R42 (protein phosphatase 1 regulatory subunit 42)
- MIR21 (microRNA 21)
- DEFB103A (defensin beta 103A)
- MTCO2P12 (MT-CO2 pseudogene 12)
